Organism: Mus musculus
Source: miEAA, GO Annotations indirect mature

microRNAs (1):
- mmu-miR-24-3p

microRNA set: heme catabolic process (GO:0042167)
